GO0008625 extrinsic apoptotic signaling pathway via death domain receptors
Mus musculus, miEAA, miRWalk GO mature

microRNAs (10):
- mmu-miR-298-5p
- mmu-miR-21a-5p
- mmu-miR-503-5p
- mmu-miR-146a-5p
- mmu-miR-324-3p
- mmu-mir-483
- mmu-miR-181b-5p
- mmu-miR-125b-5p
- mmu-miR-351-5p
- mmu-miR-149-5p
